microRNA set: negative regulation of T cell mediated immunity (GO:0002710)
Species: Homo sapiens
Database: miEAA, GO Annotations indirect mature

microRNAs (1):
- hsa-miR-146a-5p
